Abnormal Excitatory Synapse Morphology MP:0020357
Mus musculus, Enrichr library MGI Mammalian Phenotype Level 4 2024

Set type: genes associated with a phenotype
Resource: http://www.informatics.jax.org/

Genes (15):
- Ank2 (ankyrin 2, brain)
- Atp6v0a1 (ATPase, H+ transporting, lysosomal V0 subunit A1)
- C1ql3 (C1q-like 3)
- Fmr1 (fragile X messenger ribonucleoprotein 1)
- Kctd13 (potassium channel tetramerisation domain containing 13)
- Kndc1 (kinase non-catalytic C-lobe domain (KIND) containing 1)
- Lrfn4 (leucine rich repeat and fibronectin type III domain containing 4)
- Prickle1 (prickle planar cell polarity protein 1)
- Prrt2 (proline-rich transmembrane protein 2)
- Ptprt (protein tyrosine phosphatase receptor type T)
- Rbfox3 (RNA binding protein, fox-1 homolog (C. elegans) 3)
- Shank2 (SH3 and multiple ankyrin repeat domains 2)
- Snap91 (synaptosomal-associated protein 91)
- Susd4 (sushi domain containing 4)
- Washc4 (WASH complex subunit 4)
